PMC4521181-oncsis201520x8.pdf-36-TRIB2 TRIB2
Homo sapiens, Enrichr library Rummagene kinases

Study: PMC4521181
Set type: gene sets mined from supplementary tables of open-access papers
Resource: https://rummagene.com/

Genes (81):
LMAN2L SPRTN CARM1 TFB1M POLN CELA3B TPTEP2-CSNK1E CELA3A PYHIN1 FAM20B FANCD2 SOS1 KCNJ4 CPEB1 WDR19 RCOR3 DCX MICAL1 KLF6 POU4F1 ATF1 PCDHB2 WNT5A FREM3 NLRP14
CLEC18A NXPH3 UNC93A PTPRE SNRPD3 GDI2 MNDA RNF26 PPIB GTPBP1 DKK3 CLEC18B LRIT1 KIFC1 TPM2 H1-6 VPS13C CLEC18C FAM24B FAM24A COL4A5 CUX2 TAC3 ST6GAL1 MCM10
TUBB2B HEXIM2 USP38 U2SURP FAM184B PIAS1 FBH1 TLCD1 PDE10A SLC10A4 ABHD13 MYLK BCL11A MNT DDAH2 CLDN18 DDX52 KCNG2 RIBC1 FREM2 METTL8 PRKRA CSNK1E BCR LRRC37A
NRF1 LRRC37A3 SOX4 LRRC37B LRRC37A2 DGCR2
